Disease: endometriosis
Species: Homo sapiens
Database: Alliance of Genome Resources disease annotations
Description: A female reproductive system disease characterized by the growth of endometrial tissue outside the uterine body.
Identifier: DOID:289
Synonyms: ENDO1; endometrioma; endometriomas; endometrioses
Parent terms: is a female reproductive system disease
Child terms with annotated genes: endometriosis of pelvic peritoneum (1); endometrial cancer (170); endometriosis of uterus (3)
Evidence codes: IAGP association of genotype and phenotype; IDA direct assay; IEA electronic annotation; IEP expression pattern; IMP mutant phenotype

Associated genes (54):
- VAV1 (vav guanine nucleotide exchange factor 1): marker via orthology, IEA based on Vav1 (Rno)
- PTGES (prostaglandin E synthase): marker, IEP PMID:17295901
- CSF1 (colony stimulating factor 1): marker, IEP PMID:22365076
- GHRH (growth hormone releasing hormone): marker, IEP PMID:11163834
- CCL2 (C-C motif chemokine ligand 2): marker, IEP PMID:15005786
- CYP19A1 (cytochrome P450 family 19 subfamily A member 1): implicated via orthology, IEA based on Cyp19a1 (Rno) | marker, IEP PMID:8550748
- CTNNB1 (catenin beta 1): marker, IEP PMID:29462326
- IFNG (interferon gamma): marker, IEP PMID:29477012
- MMP2 (matrix metallopeptidase 2): marker via orthology, IEA based on Mmp2 (Rno)
- BIRC5 (baculoviral IAP repeat containing 5): implicated via orthology, IEA based on Birc5 (Rno)
- SPINK1 (serine peptidase inhibitor Kazal type 1): marker, IEP PMID:8988701
- KDR (kinase insert domain receptor): marker via orthology, IEA based on Kdr (Rno)
- TNF (tumor necrosis factor): implicated via orthology, IEA based on Tnf (Rno)
- BAX (BCL2 associated X, apoptosis regulator): implicated via orthology, IEA based on Bax (Rno)
- ANG (angiogenin): marker, IEP PMID:14748845; IEP PMID:15236995
- PGR (progesterone receptor): marker via orthology, IEA based on Pgr (Rno) | implicated, IAGP PMID:16126772
- LYN (LYN proto-oncogene, Src family tyrosine kinase): marker via orthology, IEA based on Lyn (Rno)
- EZH2 (enhancer of zeste 2 polycomb repressive complex 2 subunit): implicated via orthology, IEA based on Ezh2 (Rno)
- BCL2L1 (BCL2 like 1): implicated via orthology, IEA based on Bcl2l1 (Rno)
- CCL5 (C-C motif chemokine ligand 5): marker via orthology, IEA based on Ccl5 (Rno)
- GC (GC vitamin D binding protein): marker, IEP PMID:18334925
- KRAS (KRas proto-oncogene, GTPase): implicated via orthology, IEA based on Kras (Mmu)
- EGR1 (early growth response 1): marker via orthology, IEA based on Egr1 (Rno)
- MMP9 (matrix metallopeptidase 9): marker via orthology, IEA based on Mmp9 (Rno)
- BCL2 (BCL2 apoptosis regulator): implicated via orthology, IEA based on Bcl2 (Rno) | marker, IEP PMID:17693084
- HDAC2 (histone deacetylase 2): marker via orthology, IEA based on Hdac2 (Rno)
- HLA-DRB1 (major histocompatibility complex, class II, DR beta 1): implicated, IAGP PMID:20797713
- CD36 (CD36 molecule (CD36 blood group)): marker, IEP PMID:19606481
- NFKBIA (NFKB inhibitor alpha): marker via orthology, IEA based on Nfkbia (Rno)
- PLK1 (polo like kinase 1): marker, IEP PMID:18353325
- FGFR2 (fibroblast growth factor receptor 2): marker, IEP PMID:17482184
- DNMT1 (DNA methyltransferase 1): marker, IEP PMID:21316665
- ESR1 (estrogen receptor 1): implicated, IAGP PMID:16500359
- IL10 (interleukin 10): implicated via orthology, IEA based on Il10 (Rno)
- CYP1A1 (cytochrome P450 family 1 subfamily A member 1): marker, IEP PMID:18849443
- FOXP3 (forkhead box P3): marker, IEP PMID:22541024
- SERPINF1 (serpin family F member 1): marker via orthology, IEA based on Serpinf1 (Rno) | implicated, IDA PMID:23466670
- PTK2 (protein tyrosine kinase 2): marker, IEP PMID:17543958
- DNMT3A (DNA methyltransferase 3 alpha): marker, IEP PMID:17081533
- DNMT3B (DNA methyltransferase 3 beta): marker, IEP PMID:17081533
- RUNX1 (RUNX family transcription factor 1): marker via orthology, IEA based on Runx1 (Rno)
- SELL (selectin L): marker via orthology, IEA based on Sell (Rno)
- PTGS2 (prostaglandin-endoperoxide synthase 2): implicated via orthology, IEA based on Ptgs2 (Rno)
- MDK (midkine): marker, IEP PMID:15734764
- PTPN22 (protein tyrosine phosphatase non-receptor type 22): implicated, IAGP PMID:20070289
- CXCL8 (C-X-C motif chemokine ligand 8): marker, IEP PMID:29962266; IEP PMID:25704572
- VIP (vasoactive intestinal peptide): marker, IEP PMID:18928861
- EBAG9 (estrogen receptor binding site associated antigen 9): marker, IEP PMID:16112719
- CCL11 (C-C motif chemokine ligand 11): marker via orthology, IEA based on Ccl11 (Rno)
- HDAC3 (histone deacetylase 3): implicated via orthology, IEA based on Hdac3 (Mmu)
- CCL13 (C-C motif chemokine ligand 13): marker via orthology, IEA based on Ccl11 (Rno)
- TNFRSF1B (TNF receptor superfamily member 1B): implicated, IMP PMID:21481092; IDA PMID:21741153
- IL32 (interleukin 32): marker, IEP PMID:30099220
- VEGFA (vascular endothelial growth factor A): marker via orthology, IEA based on Vegfa (Rno)

Shown not to apply (2):
- AR (androgen receptor)
- FGFR2 : not implicated, IAGP PMID:18285324

Further genes annotated to more specific terms (149):
- ADRB3 (adrenoceptor beta 3)
- AFP (alpha fetoprotein)
- AKT2 (AKT serine/threonine kinase 2)
- ANGPT1 (angiopoietin 1)
- ANGPT2 (angiopoietin 2)
- APC (APC regulator of Wnt signaling pathway)
- APEX1 (apurinic/apyrimidinic endodeoxyribonuclease 1)
- AR (androgen receptor)
- AREG (amphiregulin)
- ARID1A (AT-rich interaction domain 1A)
- ATM (ATM serine/threonine kinase)
- ATP7B (ATPase copper transporting beta)
- ATR (ATR checkpoint kinase)
- AURKA (aurora kinase A)
- AURKB (aurora kinase B)
- AXIN2 (axin 2)
- BAD (BCL2 associated agonist of cell death)
- BAG1 (BAG cochaperone 1)
- BET1L (Bet1 golgi vesicular membrane trafficking protein like)
- BMP4 (bone morphogenetic protein 4)
- BRAF (B-Raf proto-oncogene, serine/threonine kinase)
- BRCA2 (BRCA2 DNA repair associated)
- BSG (basigin (Ok blood group))
- BST2 (bone marrow stromal cell antigen 2)
- CA9 (carbonic anhydrase 9)
- CCNB1 (cyclin B1)
- CCNE1 (cyclin E1)
- CD55 (CD55 molecule (Cromer blood group))
- CD59 (CD59 molecule (CD59 blood group))
- CD68 (CD68 molecule)
- CD82 (CD82 molecule)
- CD9 (CD9 molecule)
- CDC25B (cell division cycle 25B)
- CDC25C (cell division cycle 25C)
- CDH1 (cadherin 1)
- CDH13 (cadherin 13)
- CDK2 (cyclin dependent kinase 2)
- CDKN1B (cyclin dependent kinase inhibitor 1B)
- CDKN2A (cyclin dependent kinase inhibitor 2A)
- CDKN2B (cyclin dependent kinase inhibitor 2B)
- CGA (glycoprotein hormones, alpha polypeptide)
- CHEK2 (checkpoint kinase 2)
- CHI3L1 (chitinase 3 like 1)
- COMT (catechol-O-methyltransferase)
- CYP1A2 (cytochrome P450 family 1 subfamily A member 2)
- DAXX (death domain associated protein)
- EFTUD2 (elongation factor Tu GTP binding domain containing 2)
- EGF (epidermal growth factor)
- EGFR (epidermal growth factor receptor)
- ENO2 (enolase 2)
- ERAP1 (endoplasmic reticulum aminopeptidase 1)
- ERBB2 (erb-b2 receptor tyrosine kinase 2)
- ERBB3 (erb-b2 receptor tyrosine kinase 3)
- ERBB4 (erb-b2 receptor tyrosine kinase 4)
- ERRFI1 (ERBB receptor feedback inhibitor 1)
- FGF1 (fibroblast growth factor 1)
- FGF2 (fibroblast growth factor 2)
- FGF7 (fibroblast growth factor 7)
- FOXO3 (forkhead box O3)
- GPX3 (glutathione peroxidase 3)
- GRB2 (growth factor receptor bound protein 2)
- GSK3B (glycogen synthase kinase 3 beta)
- H19 (H19 imprinted maternally expressed transcript)
- HOXB13 (homeobox B13)
- HRAS (HRas proto-oncogene, GTPase)
- HTRA2 (HtrA serine peptidase 2)
- IGFBP3 (insulin like growth factor binding protein 3)
- INHA (inhibin subunit alpha)
- INHBA (inhibin subunit beta A)
- IRF1 (interferon regulatory factor 1)
- JAK1 (Janus kinase 1)
- JUN (Jun proto-oncogene, AP-1 transcription factor subunit)
- JUP (junction plakoglobin)
- KHDC3L (KH domain containing 3 like, subcortical maternal complex member)
- KISS1 (KiSS-1 metastasis suppressor)
- KIT (KIT proto-oncogene, receptor tyrosine kinase)
- LNPEP (leucyl and cystinyl aminopeptidase)
- LTA (lymphotoxin alpha)
- MAPK1 (mitogen-activated protein kinase 1)
- MAPK3 (mitogen-activated protein kinase 3)
- MCM4 (minichromosome maintenance complex component 4)
- MCPH1 (microcephalin 1)
- MEI1 (meiotic double-stranded break formation protein 1)
- MIR152 (microRNA 152)
- MIR21 (microRNA 21)
- MLH1 (mutL homolog 1)
- MLH3 (mutL homolog 3)
- MMP7 (matrix metallopeptidase 7)
- MMP8 (matrix metallopeptidase 8)
- MRE11 (MRE11 double strand break repair nuclease)
- MSH2 (mutS homolog 2)
- MSH3 (mutS homolog 3)
- MSH6 (mutS homolog 6)
- NCOA1 (nuclear receptor coactivator 1)
- NCOR2 (nuclear receptor corepressor 2)
- NKX2-1 (NK2 homeobox 1)
- NLRP7 (NLR family pyrin domain containing 7)
- NOS3 (nitric oxide synthase 3)
- NOTCH1 (notch receptor 1)
- NOTCH4 (notch receptor 4)
- PDCD10 (programmed cell death 10)
- PDGFRA (platelet derived growth factor receptor alpha)
- PDGFRB (platelet derived growth factor receptor beta)
- PGM1 (phosphoglucomutase 1)
- PIK3CB (phosphatidylinositol-4,5-bisphosphate 3-kinase catalytic subunit beta)
- PIK3CD (phosphatidylinositol-4,5-bisphosphate 3-kinase catalytic subunit delta)
- PIK3R1 (phosphoinositide-3-kinase regulatory subunit 1)
- POLD1 (DNA polymerase delta 1, catalytic subunit)
- POLE (DNA polymerase epsilon, catalytic subunit)
- PRKCA (protein kinase C alpha)
- PTEN (phosphatase and tensin homolog)
- PTGS1 (prostaglandin-endoperoxide synthase 1)
- RAD21 (RAD21 cohesin complex component)
- RASSF1 (Ras association domain family member 1)
- RNF43 (ring finger protein 43)
- RRM2 (ribonucleotide reductase regulatory subunit M2)
- RUNX3 (RUNX family transcription factor 3)
- SF3B1 (splicing factor 3b subunit 1)
- SFN (stratifin)
- SHBG (sex hormone binding globulin)
- SMAD2 (SMAD family member 2)
- SMAD3 (SMAD family member 3)
- SMAD4 (SMAD family member 4)
- SMAD7 (SMAD family member 7)
- SOCS2 (suppressor of cytokine signaling 2)
- SPAG9 (sperm associated antigen 9)
- SPARC (secreted protein acidic and cysteine rich)
- SPP1 (secreted phosphoprotein 1)
- ST14 (ST14 transmembrane serine protease matriptase)
- STK11 (serine/threonine kinase 11)
- SULT1A1 (sulfotransferase family 1A member 1)
- SULT1E1 (sulfotransferase family 1E member 1)
- TES (testin LIM domain protein)
- TFF1 (trefoil factor 1)
- TGFBR3 (transforming growth factor beta receptor 3)
- TIMP1 (TIMP metallopeptidase inhibitor 1)
- TIMP2 (TIMP metallopeptidase inhibitor 2)
- TIMP4 (TIMP metallopeptidase inhibitor 4)
- TNFRSF1A (TNF receptor superfamily member 1A)
- TOP6BL (TOP6B like initiator of meiotic double strand breaks)
- TP53 (tumor protein p53)
- TSG101 (tumor susceptibility 101)
- TYMP (thymidine phosphorylase)
- UGT1A1 (UDP glucuronosyltransferase family 1 member A1)
- WIF1 (Wnt inhibitory factor 1)
- WNT2 (Wnt family member 2)
- WNT4 (Wnt family member 4)
- WNT5A (Wnt family member 5A)
- WT1 (WT1 transcription factor)
